Organism: Homo sapiens
Source: Gene Ontology annotations
Aspect: molecular function
Evidence codes: IBA biological aspect of ancestor; IEA electronic annotation; IPI physical interaction; ISS sequence or structural similarity; TAS traceable author statement

Genes annotated directly (7):
- SH3BP1 (SH3 domain binding protein 1): enables, IPI with PLXND1 PMID:24841563
- RIT2 (Ras like without CAAX 2): enables, IPI with PLXNB3 PMID:16122393
- TREM2: enables, IEA
- SEMA4D: enables, IPI with PLXNB1 PMID:15218527; IEA; ISS; IBA
- SEMA3E: enables, IPI with UniProtKB:Q3UH93 PMID:25985275; IEA; IBA
- PLXNB1 (plexin B1): enables, TAS PMID:10520995
- SEMA5A: enables, IEA; ISS; IBA

Genes annotated directly: enables, IEA; IBA (17):
- SEMA3A
- SEMA3G
- SEMA7A
- SEMA4F (ssemaphorin 4F)
- SEMA3B
- SEMA6B
- SEMA4G
- SEMA6A
- SEMA5B
- SEMA6D
- SEMA6C
- SEMA4B
- SEMA3C
- SEMA4C
- SEMA4A
- SEMA3D
- SEMA3F

GO term: semaphorin receptor binding
Binding to a semaphorin receptor.
Identifier: GO:0030215
Parent terms: is a signaling receptor binding
